Organism: Homo sapiens
Source: ChEA3 tissue library, lung
Content: genes co-expressed with the factor in samples of this tissue

Co-expressed genes (300):
ZNF431, ZNF611, GRAMD4P3, ZNF8, HCAR1, DISP2, RP11-566K19.12, LRRC57, ACBD7, SLC35A3, FEM1A, AGBL4, AACS, ZNF793, MPV17L, ZNF844, IAPP, ZNF788P, AC092933.4, GNL2, ZNF283, CYP1A2, ZNF724, GFOD2, PEX26,
CATSPERG, ZNF562, HMGB1P39, ZNF70, PRSS27, CCDC38, RILPL1, PKD1L2, SPATA31A7, ZBTB8A, ZNF665, CLN3, PABIR3, RPS6KA5, CREG2, CYB5R5, ORAI2, PPP5D1P, KHDC1, RP11-483G21.3, SLC35E3, ZBTB8B, PCSK7, SLC25A16, KRTAP9-6,
KDM2B, ZNF660, ZNF850, FAM221A, FRMPD1, NT5DC3, GPALPP1, ZNF556, AC110926.4, ZNF585B, NIBAN3, TCF23, AIPL1, RP11-307A17.2, CCDC30, ZNF674, INKA2, LCTL, MCF2L2, SPRYD4, SYNPO2L, ZNF506, RP1L1, CA5A, YWHAQP5,
AC016712.1, ZNF445, HELB, ZNF891, CNKSR3, ZNF667, SPATA6L, ELOCP33, CTC-281F24.3, BCL2L14, RP11-74M13.4, ZNF675, CCDC122, MPLKIP, CRYBB2P1, RGMA, CCDC62, LCLAT1, CEP43, GGT5, ASB11, METTL21A, ZNF519, C4orf36, SERPINA10,
SLC24A4, EFCAB11, GCNA, XPNPEP3, SLC13A1, PAAF1, WDPCP, CHST12, RP11-753C18.8, KLHL33, H2AZP3, FLRT2, ALG9, MGAT4C, RPAP2, HDAC6, TTC7B, RP5-1000K24.2, RP11-176H8.3, NANOG, ZNF785, HTR7P1, ZNF493, MRPL49P1, RP11-488C13.1,
ACOT11, XKR4, RDH13, MYO18A, KCNB1, RP11-10O17.1, KIAA2012, GPRASP3, INO80C, MYO15A, TRIM73, FAM227B, RTP1, RABL2B, MROH7, ZNF527, TCEANC2, RP11-586D19.1, METTL8, MYLK3, RPL29P25, MTRFR, TBC1D32, PCDHA4, SFXN2,
CCDC125, C2orf92, XKR9, DYNAP, ZC3H11D, ASPA, ZNF382, KCNG4, ARID3B, SCAI, CHCHD5, MMS22L, LIX1, ZNF568, KCTD18, RP11-382D8.5, ART3, CYP46A1, CFAP69, ASB3, WTIP, EYS, NUGGC, DCDC1, C12orf60,
NME7, UNC80, OPRM1, A1BG, FAM47E, POTEC, ZFP82, ZSCAN30, NEGR1, ZNF37BP, TRUB2, ZNF471, HEMK1, ATXN3, ABCA9, KCNJ11, GNRHR2, KIF6, TMPRSS12, TMC2, MSS51, GADL1, ORC4, SPTLC3, ZNF200,
HERC2P8, PACRGL, ZNF773, C15orf40, C2orf81, ABRAXAS1, YAF2, RP11-6J24.3, HTN1, TMEM212, SRD5A1, RDH16, CLN5, PGM5P2, LY6G5B, CFAP97D1, EFCAB6, RP11-308D16.2, HERC2P5, CHST6, TAF8, ZNF396, ZKSCAN3, FGF13, KARS1P3,
HINFP, ZNF383, SLC30A8, RNFT2, MIPOL1, FRRS1L, AL023806.1, RP1-76C18.1, RP11-536C10.3, KIAA1328, ADAMTSL3, GSTO2, ZNF99, INTU, LRRTM4, CYSLTR1, ERVW-1, FAM228B, ASB18, SHISA9, RP11-111M22.2, VWC2, TMEM182, AC008072.1, RP11-153M7.3,
CFAP92, ACSM2A, MTO1, GLIPR1L2, CYB561A3, CCDC169, ZNF670-ZNF695, GSG1, ALG11, L2HGDH, SULT1B1, CCDC90B, CLCN3P1, DPY19L2P2, DDX51, GINS4, TMEM192, ZNF426, C4BPB, CACNG8, TYRO3, ZNF554, ATP10B, LDHAL6CP, GYG2P1,
CYP3A5, KIR3DX1, LDB3, MAB21L3, RASGRP3, HTN3, LYRM4, OPHN1, ABCC9, C2CD3, TCTN1, OR4A14P, REXO1L1P, GABPB2, ZNF713, YPEL1, APOL4, RASEF, HTRA4, AP002962.1, KPNA5, NOS1, CYB5R4, RPLP0P2, ZNF763

Transcription factor: ZNF347 (zinc finger protein 347)
